Organism: Homo sapiens
Source: Human Phenotype Ontology gene annotations

Genes with this phenotype in their diseases (79):
- SPOUT1 (SPOUT domain containing methyltransferase 1): neurodevelopmental disorder with poor growth, seizures, and brain abnormalities (OMIM:621154, 3/3)
- ABCD1 (ATP binding cassette subfamily D member 1): X-linked cerebral adrenoleukodystrophy (ORPHA:139396, frequent)
- WARS2 (tryptophanyl tRNA synthetase 2, mitochondrial): parkinsonism-dystonia 3, childhood-onset (OMIM:619738, 1/1)
- PLA2G6 (phospholipase A2 group VI): autosomal recessive Parkinson disease 14 (OMIM:612953, 1/2)
- GTF3C3 (general transcription factor IIIC subunit 3): neurodevelopmental disorder with dysmorphic facies, brain anomalies, and seizures (OMIM:621201, 1/1)
- DHCR7 (7-dehydrocholesterol reductase): Smith-Lemli-Opitz syndrome (OMIM:270400, 5/55)
- SNCA (synuclein alpha): autosomal dominant Parkinson disease 1 (OMIM:168601, 2/3)
- RRP12 (ribosomal RNA processing 12 homolog): Idiopathic Basal Ganglia Calcification 11 (OMIM:621452, 1/1)
- L2HGDH (L-2-hydroxyglutarate dehydrogenase): L-2-hydroxyglutaric aciduria (OMIM:236792)
- AGTPBP1 (ATP/GTP binding carboxypeptidase 1): neurodegeneration, childhood-onset, with cerebellar atrophy (OMIM:618276, 1/13)
- TBK1 (TANK binding kinase 1): Frontotemporal dementia with motor neuron disease (ORPHA:275872, occasional)
- PSAP (prosaposin): Krabbe disease due to saposin A deficiency (OMIM:611722, 1/1)
- OTUD5 (OTU deubiquitinase 5): multiple congenital anomalies-neurodevelopmental syndrome, X-linked (OMIM:301056, 1/10)
- SCN2A (sodium voltage-gated channel alpha subunit 2): Dravet syndrome (ORPHA:33069, occasional); developmental and epileptic encephalopathy, 11 (OMIM:613721, 1/1)
- CYB5R3 (cytochrome b5 reductase 3): Autosomal recessive methemoglobinemia (ORPHA:621, occasional)
- CYP27A1 (cytochrome P450 family 27 subfamily A member 1): Cerebrotendinous xanthomatosis (ORPHA:909, occasional)
- PYCR2 (pyrroline-5-carboxylate reductase 2): PYCR2-related microcephaly-progressive leukoencephalopathy (ORPHA:481152, occasional)
- CAD (carbamoyl-phosphate synthetase 2, aspartate transcarbamylase, and dihydroorotase): developmental and epileptic encephalopathy, 50 (OMIM:616457, 1/5)
- ASNS (asparagine synthetase (glutamine-hydrolyzing)): congenital microcephaly - severe encephalopathy - progressive cerebral atrophy syndrome (OMIM:615574, 1/1)
- TANGO2 (transport and golgi organization 2 homolog): Recurrent metabolic encephalomyopathic crises-rhabdomyolysis-cardiac arrhythmia-intellectual disability syndrome (ORPHA:480864, frequent)
- UNC80 (unc-80 subunit of NALCN channel complex): hypotonia, infantile, with psychomotor retardation and characteristic facies 2 (OMIM:616801)
- LYRM7 (LYR motif containing 7): mitochondrial complex III deficiency nuclear type 8 (OMIM:615838, 1/1)
- PCDH19 (protocadherin 19): Dravet syndrome (ORPHA:33069, occasional)
- RNU4-2 (RNA, U4 small nuclear 2): neurodevelopmental disorder with hypotonia, brain anomalies, distinctive facies, and absent language (OMIM:620851, 1/56)
- VCP (valosin containing protein): Frontotemporal dementia with motor neuron disease (ORPHA:275872, occasional)
- SON (SON DNA and RNA binding protein): ZTTK syndrome (ORPHA:500150, occasional)
- CYLD (CYLD lysine 63 deubiquitinase): frontotemporal dementia and/or amyotrophic lateral sclerosis 8 (OMIM:619132, 1/2)
- SNAPIN (SNAP associated protein): neurodevelopmental disorder with structural brain abnormalities and craniofacial abnormalities (OMIM:621393, 1/1)
- SATB1 (SATB homeobox 1): KOHLSCHUTTER-TONZ SYNDROME-LIKE (OMIM:619229, 2/25)
- TPK1 (thiamin pyrophosphokinase 1): childhood encephalopathy due to thiamine pyrophosphokinase deficiency (OMIM:614458, 1/5)
- VARS1 (valyl-tRNA synthetase 1): neurodevelopmental disorder with microcephaly, seizures, and cortical atrophy (OMIM:617802, 1/2)
- ARX (aristaless related homeobox): developmental and epileptic encephalopathy, 1 (OMIM:308350, 2/2)
- WDR81 (WD repeat domain 81): cerebellar ataxia, impaired intellectual development, and dysequilibrium syndrome 2 (OMIM:610185)
- ALG13 (ALG13 UDP-N-acetylglucosaminyltransferase subunit): ALG13-CDG (ORPHA:324422, occasional)
- SQSTM1 (sequestosome 1): Frontotemporal dementia with motor neuron disease (ORPHA:275872, occasional)
- NUP214 (nucleoporin 214): encephalopathy, acute, infection-induced, susceptibility to, 9 (OMIM:618426, 1/3)
- GFM1 (G elongation factor mitochondrial 1): hepatoencephalopathy due to combined oxidative phosphorylation defect type 1 (OMIM:609060, 1/2)
- RAB3GAP2 (RAB3 GTPase activating non-catalytic protein subunit 2): Warburg micro syndrome 2 (OMIM:614225, 1/1)
- PNPO (pyridoxamine 5'-phosphate oxidase): Pyridoxamine-5-phosphate deficiency-developmental and epileptic encephalopathy (ORPHA:79096, frequent)
- CARS2 (cysteinyl-tRNA synthetase 2, mitochondrial): combined oxidative phosphorylation defect type 27 (OMIM:616672, 1/2)
- SUCLA2 (succinate-CoA ligase ADP-forming subunit beta): mitochondrial DNA depletion syndrome, encephalomyopathic form with methylmalonic aciduria (OMIM:612073, 1/2)
- DPAGT1 (dolichyl-phosphate N-acetylglucosaminephosphotransferase 1): DPAGT1-CDG (ORPHA:86309, occasional)
- PANK2 (pantothenate kinase 2): pantothenate kinase-associated neurodegeneration (OMIM:234200)
- COPB1 (coat protein complex I subunit beta 1): Baralle-Macken syndrome (OMIM:619255, 1/6)
- SCN1B (sodium voltage-gated channel beta subunit 1): Dravet syndrome (ORPHA:33069, occasional)
- PLP1 (proteolipid protein 1): Pelizaeus-Merzbacher spectrum disorder (OMIM:312080, 1/1)
- RNF113A (ring finger protein 113A): trichothiodystrophy 5, nonphotosensitive (OMIM:300953)
- NAXE (NAD(P)HX epimerase): encephalopathy, progressive, early-onset, with brain edema and/or leukoencephalopathy, 1 (OMIM:617186, 1/6)
- TRA2B (transformer 2 beta homolog): Ramond-Elliott neurodevelopmental syndrome (OMIM:621421, 5/11)
- MCCC1 (methylcrotonyl-CoA carboxylase subunit 1): 3-methylcrotonyl-CoA carboxylase 1 deficiency (OMIM:210200, 1/1)
- ALG9 (ALG9 alpha-1,2-mannosyltransferase): ALG9-congenital disorder of glycosylation (OMIM:608776, 1/1)
- SNF8 (SNF8 subunit of ESCRT-II): neurodevelopmental disorder plus optic atrophy (OMIM:620784, 2/4); developmental and epileptic encephalopathy 115 (OMIM:620783, 4/5)
- GABRG2 (gamma-aminobutyric acid type A receptor subunit gamma2): Dravet syndrome (ORPHA:33069, occasional)
- GABRA1 (gamma-aminobutyric acid type A receptor subunit alpha1): Dravet syndrome (ORPHA:33069, occasional)
- CSF1R (colony stimulating factor 1 receptor): leukoencephalopathy, diffuse hereditary, with spheroids 1 (OMIM:221820, 3/3)
- GNB1 (G protein subunit beta 1): intellectual developmental disorder, autosomal dominant 42 (OMIM:616973, 1/13)
- FBXL4 (F-box and leucine rich repeat protein 4): mitochondrial DNA depletion syndrome 13 (OMIM:615471, 39/39)
- AFG2A (AAA ATPase AFG2A): Microcephaly-intellectual disability-sensorineural hearing loss-epilepsy-abnormal muscle tone syndrome (ORPHA:457351, occasional)
- ST3GAL5 (ST3 beta-galactoside alpha-2,3-sialyltransferase 5): GM3 synthase deficiency (OMIM:609056, 8/8)
- TDP1 (tyrosyl-DNA phosphodiesterase 1): Spinocerebellar ataxia with axonal neuropathy type 1 (ORPHA:94124, frequent)
- SCN1A (sodium voltage-gated channel alpha subunit 1): Dravet syndrome (ORPHA:33069, occasional)
- AIMP1 (aminoacyl tRNA synthetase complex interacting multifunctional protein 1): leukodystrophy, hypomyelinating, 3 (OMIM:260600)
- DOHH (deoxyhypusine hydroxylase): neurodevelopmental disorder with microcephaly, cerebral atrophy, and visual impairment (OMIM:620066, 3/5)
- PUF60 (poly(U) binding splicing factor 60): 8q24.3 microdeletion syndrome (ORPHA:508488, occasional)
- TIMM8A (translocase of inner mitochondrial membrane 8A): Mohr-Tranebjaerg syndrome (ORPHA:52368, frequent)
- SMG9 (SMG9 nonsense mediated mRNA decay factor): heart and brain malformation syndrome (OMIM:616920)
- CHCHD10 (coiled-coil-helix-coiled-coil-helix domain containing 10): Frontotemporal dementia with motor neuron disease (ORPHA:275872, occasional)
- ACTL6B (actin like 6B): intellectual developmental disorder with severe speech and ambulation defects (OMIM:618470, 1/4)
- CYB5A (cytochrome b5 type A): Autosomal recessive methemoglobinemia (ORPHA:621, occasional)
- PRNP (prion protein (Kanno blood group)): Inherited Creutzfeldt-Jakob disease (ORPHA:282166, frequent); Huntington disease-like 1 (OMIM:603218)
- TBCK (TBC1 domain containing kinase): hypotonia, infantile, with psychomotor retardation and characteristic facies 3 (OMIM:616900, 8/21); TBCK-related encephalopathy-severe hypotonia-craniofacial dysmorphism syndrome (ORPHA:488632, frequent)
- ERCC6 (ERCC excision repair 6, chromatin remodeling factor): De Sanctis-Cacchione syndrome (OMIM:278800, 1/2)
- PIGT (phosphatidylinositol glycan anchor biosynthesis class T): Intellectual disability-seizures-hypophosphatasia-ophthalmic-skeletal anomalies syndrome (ORPHA:369837, occasional)
- SCN9A (sodium voltage-gated channel alpha subunit 9): Dravet syndrome (ORPHA:33069, occasional)
- TARDBP (TAR DNA binding protein): Frontotemporal dementia with motor neuron disease (ORPHA:275872, occasional)
- JKAMP (JNK1/MAPK8 associated membrane protein): neurodevelopmental disorder with seizures and impaired intellectual and language development (OMIM:621533, 4/12)
- FUS (FUS DNA/RNA binding protein): Frontotemporal dementia with motor neuron disease (ORPHA:275872, occasional)
- ASL (argininosuccinate lyase): Argininosuccinic aciduria (ORPHA:23, occasional)
- TXN2 (thioredoxin 2): Combined oxidative phosphorylation defect type 29 (ORPHA:478029, very frequent); combined oxidative phosphorylation deficiency 29 (OMIM:616811)

Genes in whose patients this phenotype was looked for and not seen (1):
- RCC1 (regulator of chromosome condensation 1): infection-induced acute-onset axonal neuropathy (OMIM:621333, 0/9)

Phenotype: Global brain atrophy
Unlocalized atrophy of the brain with decreased total brain matter volume and increased ventricular size.
Identifier: HP:0002283
Synonyms: Diffuse brain atrophy; Generalised brain atrophy; Generalised brain degeneration; Generalised cerebral atrophy; Generalized brain atrophy; Generalized brain degeneration
Parent terms: is a Aplasia/Hypoplasia involving the central nervous system; is a Brain atrophy
